Organism: Homo sapiens
Source: Gene Ontology annotations
Aspect: cellular component
Evidence codes: IBA biological aspect of ancestor; IDA direct assay; IEA electronic annotation; ISS sequence or structural similarity

Genes annotated directly (4):
- MB (myoglobin): is active in, IBA | located in, IDA PMID:30918256; IEA
- SPOCK1 (SPARC (osteonectin), cwcv and kazal like domains proteoglycan 1): located in, ISS
- PLEC (plectin): located in, ISS PMID:21223964
- GSN (gelsolin): located in, IDA PMID:19549824

Genes annotated directly: located in, IEA (6):
- NOL3 (nucleolar protein 3)
- SLC8A3 (solute carrier family 8 member A3)
- HABP4 (hyaluronan binding protein 4)
- FABP3 (fatty acid binding protein 3)
- MEF2C (myocyte enhancer factor 2C)
- FLNC (filamin C)

Further genes annotated to more specific terms (77):
- AKAP6 (A-kinase anchoring protein 6)
- CHERP (calcium homeostasis endoplasmic reticulum protein)
- DHRS7C (dehydrogenase/reductase 7C)
- POMT1 (protein O-mannosyltransferase 1)
- ITPR1 (inositol 1,4,5-trisphosphate receptor type 1)
- FKBP1A (FKBP prolyl isomerase 1A)
- S100A1 (S100 calcium binding protein A1)
- HRC (histidine rich calcium binding protein)
- CAMK2G (calcium/calmodulin dependent protein kinase II gamma)
- TMEM38B (transmembrane protein 38B)
- SLC2A4 (solute carrier family 2 member 4)
- ITPR2 (inositol 1,4,5-trisphosphate receptor type 2)
- THBS4 (thrombospondin 4)
- HAX1 (HCLS1 associated protein X-1)
- CCDC78 (coiled-coil domain containing 78)
- FSD2 (fibronectin type III and SPRY domain containing 2)
- CALU (calumenin)
- OPRK1 (opioid receptor kappa 1)
- REEP5 (receptor accessory protein 5)
- SLC30A7 (solute carrier family 30 member 7)
- ANK1 (ankyrin 1)
- STRIT1 (small transmembrane regulator of ion transport 1)
- MRLN (myoregulin)
- JPH3 (junctophilin 3)
- ATP2A2 (ATPase sarcoplasmic/endoplasmic reticulum Ca2+ transporting 2)
- DMPK (DM1 protein kinase)
- CAMK2D (calcium/calmodulin dependent protein kinase II delta)
- ART1 (ADP-ribosyltransferase 1)
- ASPH (aspartate beta-hydroxylase)
- RYR3 (ryanodine receptor 3)
- MTMR12 (myotubularin related protein 12)
- P3H2 (prolyl 3-hydroxylase 2)
- SLN (sarcolipin)
- RYR1 (ryanodine receptor 1)
- NOS1AP (nitric oxide synthase 1 adaptor protein)
- KLHL41 (kelch like family member 41)
- ATP2A1 (ATPase sarcoplasmic/endoplasmic reticulum Ca2+ transporting 1)
- TMEM38A (transmembrane protein 38A)
- PLN (phospholamban)
- NOS1 (nitric oxide synthase 1)
- CLEC18B (C-type lectin domain family 18 member B)
- JPH4 (junctophilin 4)
- JSRP1 (junctional sarcoplasmic reticulum protein 1)
- XDH (xanthine dehydrogenase)
- ATP2A3 (ATPase sarcoplasmic/endoplasmic reticulum Ca2+ transporting 3)
- RTN2 (reticulon 2)
- TRDN (triadin)
- JPH2 (junctophilin 2)
- BAG5 (BAG cochaperone 5)
- IRAG1 (inositol 1,4,5-triphosphate receptor associated 1)
- CASQ1 (calsequestrin 1)
- COL6A1 (collagen type VI alpha 1 chain)
- FKBP1B (FKBP prolyl isomerase 1B)
- TMEM109 (transmembrane protein 109)
- SYNE2 (spectrin repeat containing nuclear envelope protein 2)
- AGL (amylo-alpha-1,6-glucosidase and 4-alpha-glucanotransferase)
- GSTM2 (glutathione S-transferase mu 2)
- RYR2 (ryanodine receptor 2)
- MANF (mesencephalic astrocyte derived neurotrophic factor)
- JPH1 (junctophilin 1)
- FKBP1C (FKBP prolyl isomerase family member 1C)
- H6PD (hexose-6-phosphate dehydrogenase/glucose 1-dehydrogenase)
- SYNE1 (spectrin repeat containing nuclear envelope protein 1)
- SRI (sorcin)
- ITPR3 (inositol 1,4,5-trisphosphate receptor type 3)
- THBS1 (thrombospondin 1)
- CASQ2 (calsequestrin 2)
- STIM1 (stromal interaction molecule 1)
- SRL (sarcalumenin)
- CAMK2B (calcium/calmodulin dependent protein kinase II beta)
- CACNA2D1 (calcium voltage-gated channel auxiliary subunit alpha2delta 1)
- CMYA5 (cardiomyopathy associated 5)
- HSP90B1 (heat shock protein 90 beta family member 1)
- CALR (calreticulin)
- SGCD (sarcoglycan delta)
- RASD1 (ras related dexamethasone induced 1)
- ANK3 (ankyrin 3)

GO term: sarcoplasm
The cytoplasm of a muscle cell; includes the sarcoplasmic reticulum.
Identifier: GO:0016528
Parent terms: is a cytoplasm
Child terms with annotated genes: sarcoplasmic reticulum (77); junctional membrane complex (9)
